FOXE3 (forkhead box E3)
Homo sapiens, ChEA3 tissue library, hematopoietic

Content: genes co-expressed with the factor in samples of this tissue

Co-expressed genes (300):
RP11-443C10.3 RP13-225O21.5 OR2H1 CDY11P RP5-884M20.4 NDUFS5P6 RP11-54J7.2 LL22NC03-24A12.8 AP000859.4 SPACA1 RP13-157F18.2 HMGN2P4 BRS3 OR2P1P OR7E85P TCP11X2 CTD-2503O16.3 MTCO2P15 CTC-518B2.8 RP11-42L13.3 ABHD17AP9 RP11-799D4.1 VTA1P1 TPST2P1 OR10J4
GAGE12E RP11-432I13.6 KRTAP10-3 AC087163.2 CUBNP2 MAGEA5P NRP1 AC087499.7 CTD-2503O16.1 ZNF407 RP11-1003J3.1 XIRP2 ZNF589 COX6B1P7 RP11-807H22.6 FGF1 RP11-357J22.1 MTCO2P9 RP11-168J5.2 FOXL2NB TRIML1 ADGRD2 AC104651.2 ARHGEF10 RPL3L
RP11-624J6.2 VN2R10P ADGRG7 RHBDD3 CYCSP39 TUBB8P7 C22orf31 LRRC1 OR4A16 OR10J1 ERVFRD-1 FRAS1 PRKAG1 MTND6P20 CTC-457E21.5 AC010980.2 KRT8P24 ASB15 CTC-479C5.6 DCDC2C RP11-817O13.1 HSPD1P6 MTND4P19 PLG RP11-226P1.1
TMPOP1 COL15A1 SH2D7 RIOK3P1 NIFKP7 MTCL2 OR4A13P SEL1L2 RP5-981L23.2 NPM1P42 MSGN1 OR7E19P RPSAP38 TPTE2P3 RP4-717M23.2 TRAV10 ABHD1 SLC11A1 ELOCP24 ASPSCR1 FOXP1 ZP3RP SDS HSP90AB7P KRT76
SLC34A2 RFESDP1 RP4-742C19.12 AC009237.4 AC018892.8 RPL29P32 RP11-64C12.7 DRD3 SYT14 RP3-403A15.5 PCSK5 IFNA4 KB-1517D11.2 CPA1 LINC02914 RP11-574M7.2 KRTAP13-2 NRP2 DTWD1 CREB3L1 LRRC69 PLRG1 SAMD4A RP11-533K9.3 CENPUP1
TMCC3 PDE6C SLC5A4 RWDD2A CLCN4 CDH15 OR2S2 CHMP1B2P SPMIP9 RP11-325O24.2 AK7 CNDP1 FANCA RP1-27O5.3 EYA4 GAPDHP48 NSUN5P1 OR6C5P KDM2B RP11-397K18.1 CLCN5 SHCBP1L MYOZ3 CCDC169 NT5C3B
PANX3 USP9YP10 COX6B2 TMEM40 UNC93A RP11-542E6.3 SPIRE1 STARD10 ZNF541 VPS37B RP11-153I24.5 HMGB3P8 RP11-252A24.2 ACTG1P9 SNTN RDH16 ZNHIT1 LSM3P2 KRT8P29 REM1 UBTFL5 RP11-973N13.2 RP11-681L4.2 THAP12P2 BTF3L4P3
ANKRD33 RP11-340E6.1 CCDC158 LBX1 AC103564.6 PLCXD1 GJC1 SETP12 FMO8P OR7A5 GPX5 TPRKBP1 SLC17A4 MSH2 OR8I2 RP11-420H19.1 TPTE2P2 SCGB2A2 ERVV-1 SSTR4 PCTP RP13-565O16.2 TTC22 ST13P16 EVPL
NLGN4X PRLHR UMOD MRPS5 IARS2P1 EPN1 PKD1 CDC20B GALM POFUT3 RP3-509I19.6 MRGPRX2 RP11-321E2.9 RP11-40B20.1 UVRAG CIROZ OR4C1P RP11-551L14.4 HTR3D PLOD3 RPL7L1 OR7E15P WRNIP1 SMIM12 SPMIP8
OR1B1 GALC MTCO1P25 ST13P13 R3HDM2P1 NCR3LG1 CCT6A SLC35G3 RBFA RP11-857B24.2 RP11-325O24.5 KB-1980E6.2 FAM166AP7 ARFGEF2 IFNA13 ZNF273 CYP3A5 RP4-701O16.5 LA16C-431H6.6 SEC14L3 HYAL4 CECR7 GPR37L1 P3H1 AC156455.2
FAM47DP RP11-25D10.2 PDLIM5 FAM228B ECT2L RBM22P1 CHGB HMGN2P38 DMRTC2 KLHL23 ELAVL2 RPS4XP19 ABO MTND4P34 DOT1L IGHV3-57 MAP3K15 BASP1P1 OR8J1 TUBB8B RP11-31A23.1 CRB3P1 NIT1 C20orf173 AC004062.2
RP1 CSPG4P12 ENTHD1 BRIX1P1 FGF5 OR2A5 CAPNS1P1 RP11-231I13.2 TRAPPC13P1 TAL2 OR4A10P RP11-448N11.3 PSMA6P3 MTND4LP11 AC063979.1 SIGLEC30P CCNDBP1 MTATP6P21 PHKG1P2 RP11-76N22.1 RPL26P20 FEM1AP2 AC084121.14 RP11-496I2.7 OR5D15P
